Organism: Rattus norvegicus
Source: Gene Ontology annotations
Aspect: molecular function
Evidence codes: IBA biological aspect of ancestor; IEA electronic annotation; ISO sequence orthology; ISS sequence or structural similarity

Genes annotated directly (4):
- Rrm2 (ribonucleotide reductase regulatory subunit M2): contributes to, ISS; ISS (has input CDP(3-)); ISS (has input CDP(3-); has output dCDP(3-)); ISS (has input CDP(3-); has input ADP(3-)); 1 more | enables, IEA; IBA; ISO
- Rrm2l1 (ribonucleotide reductase regulatory subunit M2 like 1): enables, IEA
- Rrm1 (ribonucleotide reductase catalytic subunit M1): contributes to, ISO | enables, IEA; IBA; ISO
- Rrm2b (ribonucleotide reductase regulatory TP53 inducible subunit M2B): contributes to, IEA | enables, IEA; IBA; ISO

GO term: ribonucleoside-diphosphate reductase activity, thioredoxin disulfide as acceptor
Catalysis of the reaction: 2'-deoxyribonucleoside diphosphate + thioredoxin disulfide + H2O = ribonucleoside diphosphate + thioredoxin. Thioredoxin disulfide is the oxidized form of thioredoxin.
Identifier: GO:0004748
Parent terms: is a ribonucleoside-diphosphate reductase activity
